Organism: Danio rerio
Source: Alliance of Genome Resources disease annotations
Evidence codes: IEA electronic annotation

Associated genes (1):
- tbc1d23 (TBC1 domain family, member 23): implicated via orthology, IEA based on TBC1D23 (Hsa)

Disease: pontocerebellar hypoplasia type 11
A pontocerebellar hypoplasia characterized by severely delayed psychomotor development with intellectual disability and poor speech, microcephaly, dysmorphic features, and pontocerebellar hypoplasia on brain imaging that has material basis in homozygous or compound heterozygous mutation in the TBC1D23 gene on chromosome 3q12.1-q12.2.
Identifier: DOID:0112324
Synonyms: PCH11
Parent terms: is a autosomal recessive disease; is a pontocerebellar hypoplasia
